Gene set: CONGO RED FREE ACID
Species: Homo sapiens
Database: Harmonizome dataset DGIdb Drug Targets 2026
Link: https://dgidb.org/results?searchType=drug&searchTerms=CONGO RED FREE ACID
Set type: drug
Association: protein-drug associations by data aggregation and curation
Measurement: association by data aggregation

Genes (15):
- SNCA (synuclein alpha)
- APP (amyloid beta precursor protein)
- ALOX15B (arachidonate 15-lipoxygenase type B)
- KMT2A (lysine methyltransferase 2A)
- BLM (BLM RecQ like helicase)
- KAT2A (lysine acetyltransferase 2A)
- RECQL (RecQ like helicase)
- APEX1 (apurinic/apyrimidinic endodeoxyribonuclease 1)
- USP1 (ubiquitin specific peptidase 1)
- HPGD (15-hydroxyprostaglandin dehydrogenase)
- POLK (DNA polymerase kappa)
- ALDH1A1 (aldehyde dehydrogenase 1 family member A1)
- MAPT (microtubule associated protein tau)
- VDR (vitamin D receptor)
- EHMT2 (euchromatic histone lysine methyltransferase 2)
